# BECLOMETHASONE DIPROPIONATE

Organism: Homo sapiens
Source: DSigDB
Evidence: approved drug, PubChem bioassay activity

Targets (9):
- ADAM10 (ADAM metallopeptidase domain 10)
- AHR (aryl hydrocarbon receptor): Potency 10.5909 uM
- AR (androgen receptor): Potency 0.0094 uM; Ratio Potency (uM) 0.0337801 uM
- CFTR (CF transmembrane conductance regulator)
- CYP19A1 (cytochrome P450 family 19 subfamily A member 1): Potency 2.6603 uM
- IL1B (interleukin 1 beta)
- NFE2L2 (NFE2 like bZIP transcription factor 2): Potency 0.0058 uM
- NR3C1 (nuclear receptor subfamily 3 group C member 1): Ratio Potency (uM) 0.00248501 uM
- TDP1 (tyrosyl-DNA phosphodiesterase 1): Potency 16.3601 uM; Potency 21.136 uM; Potency 23.715 uM
